# Paneth cells

Organism: Mus musculus
Source: PanglaoDB
Organ: GI tract
Germ layer: Endoderm

Canonical markers (45):
Lyz1, Cfd, Defa23, Il4ra, Ripk2, Dmbt1, Rap1a, Adipoq, Muc2, Dll4, Csf2, Fabp4, Prss1, Tm4sf20, Wnt9b, Wnt3, Klf15, Ang4, Defa22, Gpx2, Defa5, Tlr5, Guca2b, Lgr4, Agr2,
Nod2, Ctnnb1, Mmp7, Defa21, Mptx1, Defa3, Tlr9, Atg16l1, Reg3b, Defa17, Defa24, Itln1, Pnliprp2, Guca2a, Reg3g, Dll1, Mptx2, Defa20, Pla2g2a, Kcnn4

Other markers (5):
Clca1, Defa26, Lgals2, Retnlb, Spink4
